19199503-Table1
Homo sapiens, Harmonizome dataset GeneSigDB Published Gene Signatures

Study: PMID:19199503
Link: http://genesigdb.org/genesigdb/signaturedetail.jsp?signatureId=19199503-Table1
Set type: PubMedID
Association: gene-PubMedID associations by PubMedID of publication reporting gene signature
Measurement: association by data aggregation

Genes (16):
MGP, WEE1, ERBB4, BCL2, SSR1, MLF1, STK39, EMP1, PAK2, CASP8, LRPAP1, TOB2, FLNB, MMP7, DPF2, CHPT1
